GO term: spliceosomal complex assembly
Species: Canis lupus familiaris
Database: Gene Ontology annotations
Description: The aggregation, arrangement and bonding together of a spliceosomal complex, a ribonucleoprotein apparatus that catalyzes nuclear mRNA splicing via transesterification reactions.
Identifier: GO:0000245
Parent terms: is a protein-RNA complex assembly; part of mRNA splicing, via spliceosome
Child terms with annotated genes: mRNA branch site recognition (3); mRNA splice site recognition (20); U2-type prespliceosome assembly (4)
Aspect: biological process
Evidence codes: IBA biological aspect of ancestor; IEA electronic annotation

Genes annotated directly (6):
- CRNKL1 (crooked neck pre-mRNA splicing factor 1): involved in, IBA; IEA
- SCAF11 (SR-related CTD associated factor 11): involved in, IBA; IEA
- SRPK3 (SRSF protein kinase 3): involved in, IBA; IEA
- U2AF2 (U2 small nuclear RNA auxiliary factor 2): involved in, IBA
- USP24 (ubiquitin specific peptidase 24): involved in, IBA
- USP39 (ubiquitin specific peptidase 39): involved in, IEA; IBA

Genes annotated directly: involved in, IEA (10):
- SF3A2 (splicing factor 3a subunit 2)
- SRPK1 (SRSF protein kinase 1)
- RBM5 (RNA binding motif protein 5)
- GEMIN6 (gem nuclear organelle associated protein 6)
- RSRP1 (arginine and serine rich protein 1)
- GEMIN2 (gem nuclear organelle associated protein 2)
- NCBP1 (nuclear cap binding protein subunit 1)
- GCFC2 (GC-rich sequence DNA-binding factor 2)
- SRPK2 (SRSF protein kinase 2)
- SF3B1 (splicing factor 3b subunit 1)

Further genes annotated to more specific terms (26):
- CELF3 (CUGBP Elav-like family member 3)
- CELF5 (CUGBP Elav-like family member 5)
- CELF4 (CUGBP Elav-like family member 4)
- LOC119873509 (U2 spliceosomal RNA)
- DDX42 (DEAD-box helicase 42)
- LUC7L3 (LUC7 like 3 pre-mRNA splicing factor)
- PRPF39 (pre-mRNA processing factor 39)
- HSF4 (heat shock transcription factor 4)
- SRSF10 (serine and arginine rich splicing factor 10)
- CELF6 (CUGBP Elav-like family member 6)
- CELF1 (CUGBP Elav-like family member 1)
- LUC7L (LUC7 like)
- SF3A1 (splicing factor 3a subunit 1)
- SRSF6 (serine and arginine rich splicing factor 6)
- SLU7 (SLU7 homolog, splicing factor)
- LUC7L2 (LUC7-like 2 (S. cerevisiae))
- HTATSF1 (HIV-1 Tat specific factor 1)
- PUF60 (poly(U) binding splicing factor 60)
- Canis lupus familiaris (dog) U2 spliceosomal RNA (ENSCAFG00030024001.1, ENSCAFG00040018030.1, ENSCAFG00845015976.1)
- SNRPC (small nuclear ribonucleoprotein polypeptide C)
- SETX (senataxin)
- KHDC4 (KH domain containing 4, pre-mRNA splicing factor)
- LOC119864316 (U1 spliceosomal RNA)
- ISY1 (ISY1 spliceosome associated protein)
- SFSWAP (splicing factor SWAP)
- LOC119864825 (U2 spliceosomal RNA)
